SF3B3 (Homo sapiens): relations recorded in curated interaction databases (part 1 of 2)

SF3B3 interacts with AAR2 (BioGRID) [PMID 28515276]; ACSBG1 (IntAct) [PMID 24502978]; ACTC1 (BioGRID) [PMID 30890647]; ADAR (BioGRID) [PMID 32433965]; ADARB1 (BioGRID) [PMID 32433965]; AFG2B (BioGRID) [PMID 33961781]; AGMAT (BioGRID) [PMID 22939629]; AGO1 (IntAct) [PMID 17932509]; AGO2 (IntAct) [PMID 17932509]; AGR2 (BioGRID) [PMID 30575818]; AHR (BioGRID) [PMID 33961781]; AHSA1 (IntAct) [PMID 24502978]; AIMP2 (BioGRID) [PMID 31792442]; AIRE (BioGRID) [PMID 27365398]; AK6 (HPRD) [PMID 11406595, 11564863, 12601814]; ANAPC10 (HPRD) [PMID 16055720]; ANAPC2 (BioGRID) [PMID 34079125]; ANAPC5 (BioGRID) [PMID 33961781]; ANKRD55 (BioGRID) [PMID 31620119]; AP1G2 (BioGRID) [PMID 33961781]; APBB1 (BioGRID/HPRD) [PMID 16055720]; APOBEC3B (BioGRID) [PMID 34004371]; AR (BioGRID) [PMID 35785414]; ARAP3 (BioGRID) [PMID 33961781]; ARHGAP24 (BioGRID) [PMID 36168627].
SF3B3 interacts with ARHGAP35 (BioGRID) [PMID 33961781]; ARHGEF10 (BioGRID) [PMID 33961781]; ARHGEF5 (BioGRID) [PMID 33961781]; ARID1A (HPRD) [PMID 16055720]; ARIH2 (BioGRID) [PMID 31253590]; ARMC5 (BioGRID) [PMID 35687106]; ARMC7 (IntAct) [PMID 33509932]; ARRB2 (IntAct/BioGRID) [PMID 17620599]; ASXL1 (BioGRID) [PMID 36180891]; ASXL2 (BioGRID) [PMID 36180891]; ASXL3 (BioGRID) [PMID 36180891]; ATAD2 (IntAct) [PMID 24502978]; ATF1 (BioGRID) [PMID 25192599, 35271311]; ATXN1 (IntAct) [PMID 32814053]; ATXN3 (BioGRID) [PMID 30455355]; ATXN7 (BioGRID) [PMID 35271311]; ATXN7L2 (BioGRID) [PMID 35271311]; BAG1 (BioGRID) [PMID 34428256]; BAP1 (BioGRID) [PMID 35446349]; BBS1 (BioGRID) [PMID 33961781]; BCAS2 (BioGRID) [PMID 26344197]; BIRC3 (BioGRID) [PMID 30948266]; BMI1 (IntAct) [PMID 34316702]; BRCA1 (BioGRID) [PMID 26831064]; BRD4 (BioGRID) [PMID 32416067].
SF3B3 interacts with BTRC (BioGRID) [PMID 36199071]; BUD13 (IntAct) [PMID 33509932]; CADPS2 (BioGRID) [PMID 35831314]; CAND1 (IntAct/BioGRID) [PMID 21145461]; CASP6 (IntAct) [PMID 32814053]; CCAR1 (BioGRID) [PMID 26344197]; CCAR2 (BioGRID) [PMID 26344197]; CCDC8 (BioGRID) [PMID 24711643]; CCDC97 (IntAct/BioGRID) [PMID 26344197, 28514442, 33961781, 35271311]; CCNF (BioGRID) [PMID 36114006]; CCP110 (BioGRID) [PMID 33961781]; CCT2 (BioGRID/HPRD) [PMID 16055720, 22939629]; CCT4 (HPRD) [PMID 16055720]; CCT7 (HPRD) [PMID 16055720]; CCZ1 (BioGRID) [PMID 33961781]; CCZ1B (BioGRID) [PMID 33961781]; CD247 (IntAct) [PMID 24502978]; CD2BP2 (BioGRID) [PMID 28561026]; CD81 (BioGRID) [PMID 23463506]; CDC40 (BioGRID) [PMID 26344197]; CDC5L (IntAct/BioGRID) [PMID 20467437, 26344197, 29395067, 33509932]; CDCA5 (BioGRID) [PMID 31010829]; CDK2 (BioGRID) [PMID 21319273]; CEP97 (BioGRID) [PMID 33961781]; CFLAR (IntAct/BioGRID) [PMID 17353931, 24502978].
SF3B3 interacts with CFTR (IntAct) [PMID 29924966, 31324722, 36012204]; CHD3 (BioGRID) [PMID 28977666]; CHD4 (BioGRID) [PMID 28977666]; CHEK2 (IntAct/BioGRID) [PMID 23178491]; CHERP (BioGRID/HPRD) [PMID 12234937, 35831314]; CHMP4B (BioGRID) [PMID 31586073]; CIC (BioGRID) [PMID 29844126]; CIT (BioGRID) [PMID 31586073]; CLIP1 (BioGRID) [PMID 34079125]; CMTR1 (BioGRID) [PMID 30320910]; COPA (BioGRID) [PMID 26344197]; COPE (BioGRID) [PMID 26344197]; COPG1 (BioGRID) [PMID 26344197]; COPS5 (IntAct/BioGRID) [PMID 21145461]; CRIPT (IntAct) [PMID 33509932]; CRNKL1 (IntAct) [PMID 33509932]; CSAG1 (IntAct) [PMID 32761762]; CSAG2 (IntAct) [PMID 32761762]; CSAG3 (IntAct) [PMID 32761762]; CTBP1 (IntAct) [PMID 31041561]; CTC1 (BioGRID) [PMID 33961781]; CUL1 (IntAct/BioGRID) [PMID 21145461, 23951410]; CUL2 (IntAct/BioGRID) [PMID 21145461, 23951410]; CUL3 (IntAct/BioGRID) [PMID 21145461, 23951410, 35563538]; CUL4A (BioGRID) [PMID 23951410].
SF3B3 interacts with CUL7 (BioGRID) [PMID 24711643, 33961781]; CWC15 (IntAct) [PMID 33509932]; CWC22 (IntAct) [PMID 33509932]; CWC27 (IntAct) [PMID 33509932]; CYLD (BioGRID) [PMID 27591049]; DCPS (BioGRID) [PMID 29478914]; DCTN1 (BioGRID) [PMID 26344197]; DDRGK1 (BioGRID) [PMID 32807901]; DDX17 (HPRD) [PMID 15848144]; DDX23 (HPRD) [PMID 15848144]; DDX28 (BioGRID) [PMID 33961781]; DDX39B (BioGRID) [PMID 27684187]; DDX41 (IntAct) [PMID 25920683]; DDX42 (BioGRID/HPRD) [PMID 12234937, 35271311, 35831314]; DDX46 (BioGRID) [PMID 35831314]; DDX5 (BioGRID/HPRD) [PMID 15848144, 22939629]; DEGS1 (IntAct) [PMID 17353931]; DGKQ (BioGRID) [PMID 33961781]; DHFR2 (BioGRID) [PMID 34079125]; DHX15 (IntAct/BioGRID/HPRD) [PMID 12234937, 24304693, 26344197, 29021621, 35831314]; DHX16 (IntAct) [PMID 33509932]; DHX9 (IntAct/HPRD) [PMID 15848144, 24502978]; DNAJC8 (BioGRID/HPRD) [PMID 12234937, 33957083, 35271311]; DNASE1L3 (IntAct) [PMID 24502978]; DNHD1 (IntAct) [PMID 24502978].
SF3B3 interacts with DOT1L (BioGRID) [PMID 35850772]; E2F4 (BioGRID) [PMID 35253629]; ECT2 (BioGRID) [PMID 31586073]; EED (BioGRID) [PMID 24457600]; EEF1G (IntAct) [PMID 24502978]; EFTUD2 (IntAct/BioGRID/HPRD) [PMID 15848144, 22365833, 22939629, 28515276, 33509932]; EIF2A (BioGRID) [PMID 33961781]; EIF4A3 (IntAct/BioGRID) [PMID 23084401]; EIF4ENIF1 (BioGRID) [PMID 34133714]; EIF4G1 (IntAct/BioGRID) [PMID 23974796, 26344197]; EIF5A (IntAct) [PMID 24502978]; ELAVL1 (HPRD) [PMID 15848144]; ELP4 (BioGRID) [PMID 26344197]; EMC2 (BioGRID) [PMID 27342126]; ENY2 (BioGRID) [PMID 35271311]; EP300 (BioGRID) [PMID 33742100]; EPS8 (BioGRID) [PMID 21988832]; ERCC6 (BioGRID) [PMID 31722399]; ERCC8 (BioGRID) [PMID 34581821]; ERG (BioGRID) [PMID 24591637]; ESR2 (IntAct) [PMID 21182203, 25604459]; ETV3 (BioGRID) [PMID 33961781]; EWSR1 (IntAct/BioGRID) [PMID 24502978, 29884807]; EZH2 (BioGRID) [PMID 24457600, 36517590]; FANCD2 (BioGRID) [PMID 31180492].
SF3B3 interacts with FBL (HPRD) [PMID 15848144]; FBXO6 (BioGRID) [PMID 22268729]; FBXO7 (BioGRID) [PMID 27503909]; FBXW7 (BioGRID) [PMID 33658012]; FCSK (BioGRID) [PMID 33961781]; FLCN (BioGRID) [PMID 27353360]; FOXO1 (BioGRID) [PMID 36964488]; FUS (IntAct/BioGRID) [PMID 25192599, 27460707, 35271311]; FXR1 (IntAct) [PMID 23974796]; FXR2 (IntAct) [PMID 23974796]; FZR1 (BioGRID) [PMID 33306668]; GABARAP (IntAct) [PMID 20562859]; GABARAPL1 (IntAct) [PMID 20562859]; GAS7 (HPRD) [PMID 16055720]; GLDC (BioGRID) [PMID 34244482]; GOLGB1 (BioGRID) [PMID 35271311]; GPALPP1 (BioGRID) [PMID 35831314]; GPATCH11 (BioGRID) [PMID 35271311]; GPKOW (IntAct) [PMID 33509932]; GRWD1 (BioGRID) [PMID 29991511]; GSK3A (BioGRID) [PMID 27684187]; GTF3C5 (BioGRID) [PMID 33961781]; H1-10 (HPRD) [PMID 15848144]; H1-2 (HPRD) [PMID 15848144]; H2AZ2 (IntAct) [PMID 24502978].
SF3B3 interacts with H2BC14 (BioGRID) [PMID 35831314]; H3C1 (BioGRID) [PMID 26527279]; H3C10 (BioGRID) [PMID 26527279]; H3C11 (BioGRID) [PMID 26527279]; H3C12 (BioGRID) [PMID 26527279]; H3C2 (BioGRID) [PMID 26527279]; H3C3 (BioGRID) [PMID 26527279]; H3C4 (BioGRID) [PMID 26527279]; H3C6 (BioGRID) [PMID 26527279]; H3C7 (BioGRID) [PMID 26527279]; H3C8 (BioGRID) [PMID 26527279]; H4C1 (IntAct/BioGRID) [PMID 24502978, 30804502]; H4C11 (IntAct/BioGRID) [PMID 24502978, 30804502]; H4C12 (IntAct/BioGRID) [PMID 24502978, 30804502]; H4C13 (IntAct/BioGRID) [PMID 24502978, 30804502]; H4C14 (IntAct/BioGRID) [PMID 24502978, 30804502]; H4C15 (IntAct/BioGRID) [PMID 24502978, 30804502]; H4C16 (IntAct/BioGRID) [PMID 24502978, 30804502]; H4C2 (IntAct/BioGRID) [PMID 24502978, 30804502]; H4C3 (IntAct/BioGRID) [PMID 24502978, 30804502]; H4C4 (IntAct/BioGRID) [PMID 24502978, 30804502]; H4C5 (IntAct/BioGRID) [PMID 24502978, 30804502]; H4C6 (IntAct/BioGRID) [PMID 24502978, 30804502]; H4C8 (IntAct/BioGRID) [PMID 24502978, 30804502]; H4C9 (IntAct/BioGRID) [PMID 24502978, 30804502].
SF3B3 interacts with HAUS3 (BioGRID) [PMID 33961781]; HAUS5 (BioGRID) [PMID 33961781]; HBS1L (HPRD) [PMID 12234937]; HCK (IntAct/HPRD) [PMID 12029088]; HDAC3 (HPRD) [PMID 11013263]; HDAC5 (BioGRID) [PMID 21081666]; HELZ (BioGRID) [PMID 33961781]; HEXIM1 (BioGRID) [PMID 29845934]; HGS (BioGRID) [PMID 19019082]; HIP1 (IntAct) [PMID 32814053]; HJURP (BioGRID) [PMID 33961781]; HMG20B (BioGRID) [PMID 35831314]; HNRNPA1 (HPRD) [PMID 15848144]; HNRNPA2B1 (HPRD) [PMID 15848144]; HNRNPA3 (IntAct/HPRD) [PMID 15848144, 24502978]; HNRNPC (HPRD) [PMID 15848144]; HNRNPH1 (IntAct) [PMID 24502978]; HNRNPK (IntAct/BioGRID/HPRD) [PMID 15848144, 22939629, 23974796]; HNRNPL (HPRD) [PMID 15848144]; HNRNPM (BioGRID) [PMID 22939629]; HNRNPR (BioGRID/HPRD) [PMID 15848144, 22939629, 26344197]; HNRNPU (IntAct/HPRD) [PMID 15848144, 24502978]; HPS6 (BioGRID) [PMID 33961781]; HSF1 (BioGRID) [PMID 36339263]; HSP90AA1 (BioGRID) [PMID 22939624].
SF3B3 interacts with HSP90AB1 (IntAct) [PMID 22939624]; HSPA8 (BioGRID) [PMID 32687490, 33961781]; HSPB1 (IntAct/BioGRID) [PMID 22365833]; HSPD1 (BioGRID/HPRD) [PMID 12234937, 35831314]; HTRA4 (IntAct/BioGRID) [PMID 31470122]; HTT (IntAct) [PMID 32814053]; HUWE1 (BioGRID) [PMID 25147182]; IFI16 (BioGRID) [PMID 31665637]; IFI44L (HPRD) [PMID 15848144]; IFIT3 (IntAct/BioGRID) [PMID 21642987]; IFITM3 (HPRD) [PMID 11500380, 12234937, 16055720]; IGSF8 (BioGRID) [PMID 23463506]; IQANK1 (IntAct) [PMID 24502978]; IQGAP3 (BioGRID) [PMID 33961781]; ISG15 (BioGRID) [PMID 33024031]; ISY1 (IntAct/DIP/BioGRID) [PMID 25599396, 26344197]; ITCH (HPRD) [PMID 16055720]; ITFG1 (BioGRID) [PMID 25437307]; JUN (IntAct) [PMID 25609649]; KAT2A (BioGRID/HPRD) [PMID 11406595, 20946988, 31753913, 35271311]; KAT2B (BioGRID/HPRD) [PMID 11564863, 12601814, 31753913, 35271311]; KAT6A (BioGRID) [PMID 36180891]; KATNIP (IntAct) [PMID 26714646]; KCTD9 (BioGRID) [PMID 36055981]; KDF1 (BioGRID) [PMID 32239614].
SF3B3 interacts with KIF13B (BioGRID) [PMID 34133714]; KIF14 (BioGRID) [PMID 31586073]; KIF20A (BioGRID) [PMID 31586073]; KIF23 (BioGRID) [PMID 31586073]; KLF10 (IntAct/BioGRID) [PMID 21900206]; KPNB1 (BioGRID) [PMID 26344197]; KRT8 (BioGRID) [PMID 34079125]; LAMP2 (BioGRID) [PMID 22939629]; LAMTOR1 (BioGRID) [PMID 34079125]; LARP7 (BioGRID) [PMID 26725010, 29845934]; LGR4 (BioGRID) [PMID 24639526]; LIN28A (IntAct) [PMID 34816099]; LMNA (BioGRID) [PMID 22939629, 26344197]; LMNB1 (BioGRID) [PMID 26344197]; LOXL2 (BioGRID) [PMID 31409639]; LRPPRC (IntAct) [PMID 24502978]; LRRK2 (IntAct) [PMID 24725412, 31046837]; LSM4 (BioGRID) [PMID 26344197]; LUC7L (BioGRID) [PMID 26344197]; LUC7L2 (BioGRID) [PMID 26344197]; MACROH2A1 (IntAct/BioGRID) [PMID 24502978, 28242625]; MAGOH (IntAct/BioGRID) [PMID 23084401]; MALAT1 (BioGRID) [PMID 28973437]; MAP1LC3A (IntAct) [PMID 20562859]; MAP1S (BioGRID) [PMID 33961781].
SF3B3 interacts with MAP7 (BioGRID) [PMID 33961781]; MAPT (IntAct) [PMID 26269332, 35063084]; MAU2 (BioGRID) [PMID 31010829]; MBD5 (BioGRID) [PMID 36180891]; MBD6 (BioGRID) [PMID 36180891]; MCM5 (BioGRID) [PMID 25963833]; MDM2 (BioGRID) [PMID 24798327]; MEPCE (BioGRID) [PMID 29845934]; METTL14 (IntAct/BioGRID) [PMID 29507755]; MIR1-1 (BioGRID) [PMID 28431233]; MIR1-2 (BioGRID) [PMID 28431233]; MIR106A (BioGRID) [PMID 28431233]; MIR106B (BioGRID) [PMID 28431233]; MIR107 (BioGRID) [PMID 28431233]; MIR10B (BioGRID) [PMID 28431233]; MIR122 (BioGRID) [PMID 28431233]; MIR128-1 (BioGRID) [PMID 28431233]; MIR128-2 (BioGRID) [PMID 28431233]; MIR138-1 (BioGRID) [PMID 28431233]; MIR138-2 (BioGRID) [PMID 28431233]; MIR140 (BioGRID) [PMID 28431233]; MIR141 (BioGRID) [PMID 28431233]; MIR143 (BioGRID) [PMID 28431233]; MIR145 (BioGRID) [PMID 28431233]; MIR155 (BioGRID) [PMID 28431233].
SF3B3 interacts with MIR15A (BioGRID) [PMID 28431233]; MIR15B (BioGRID) [PMID 28431233]; MIR16-1 (BioGRID) [PMID 28431233]; MIR16-2 (BioGRID) [PMID 28431233]; MIR17 (BioGRID) [PMID 28431233]; MIR18A (BioGRID) [PMID 28431233]; MIR18B (BioGRID) [PMID 28431233]; MIR199A1 (BioGRID) [PMID 28431233]; MIR199A2 (BioGRID) [PMID 28431233]; MIR19A (BioGRID) [PMID 28431233]; MIR19B1 (BioGRID) [PMID 28431233]; MIR19B2 (BioGRID) [PMID 28431233]; MIR200A (BioGRID) [PMID 28431233]; MIR200B (BioGRID) [PMID 28431233]; MIR200C (BioGRID) [PMID 28431233]; MIR205 (BioGRID) [PMID 28431233]; MIR206 (BioGRID) [PMID 28431233]; MIR20A (BioGRID) [PMID 28431233]; MIR20B (BioGRID) [PMID 28431233]; MIR21 (BioGRID) [PMID 28431233]; MIR214 (BioGRID) [PMID 28431233]; MIR221 (BioGRID) [PMID 28431233]; MIR222 (BioGRID) [PMID 28431233]; MIR25 (BioGRID) [PMID 28431233]; MIR29A (BioGRID) [PMID 28431233].
SF3B3 interacts with MIR29B1 (BioGRID) [PMID 28431233]; MIR29B2 (BioGRID) [PMID 28431233]; MIR29C (BioGRID) [PMID 28431233]; MIR31 (BioGRID) [PMID 28431233]; MIR34A (BioGRID) [PMID 28431233]; MIR34B (BioGRID) [PMID 28431233]; MIR34C (BioGRID) [PMID 28431233]; MIR363 (BioGRID) [PMID 28431233]; MIR429 (BioGRID) [PMID 28431233]; MIR451A (BioGRID) [PMID 28431233]; MIR7-2 (BioGRID) [PMID 28431233]; MIR7-3 (BioGRID) [PMID 28431233]; MIR9-1 (BioGRID) [PMID 28431233]; MIR9-2 (BioGRID) [PMID 28431233]; MIR9-3 (BioGRID) [PMID 28431233]; MIR92A1 (BioGRID) [PMID 28431233]; MIR92A2 (BioGRID) [PMID 28431233]; MIR93 (BioGRID) [PMID 28431233]; MIR98 (BioGRID) [PMID 28431233]; MIRLET7A1 (BioGRID) [PMID 28431233]; MIRLET7A2 (BioGRID) [PMID 28431233]; MIRLET7A3 (BioGRID) [PMID 28431233]; MIRLET7B (BioGRID) [PMID 28431233]; MIRLET7C (BioGRID) [PMID 28431233]; MIRLET7D (BioGRID) [PMID 28431233].
SF3B3 interacts with MIRLET7E (BioGRID) [PMID 28431233]; MIRLET7F1 (BioGRID) [PMID 28431233]; MIRLET7F2 (BioGRID) [PMID 28431233]; MIRLET7G (BioGRID) [PMID 28431233]; MIRLET7I (BioGRID) [PMID 28431233]; MKI67 (HPRD) [PMID 15848144]; MPP3 (IntAct/HPRD) [PMID 16169070]; MTHFD1 (BioGRID) [PMID 22939629]; MYC (DIP/BioGRID) [PMID 12660246, 29467282, 36424410]; MYCN (BioGRID) [PMID 35013218]; MYO9A (BioGRID) [PMID 33961781]; N4BP2 (BioGRID) [PMID 35271311]; NAGK (IntAct/BioGRID) [PMID 21900206]; NAP1L1 (IntAct) [PMID 24502978]; NCBP1 (IntAct) [PMID 32960270]; NCBP2 (IntAct) [PMID 32960270]; NCBP3 (IntAct) [PMID 32960270]; NCL (HPRD) [PMID 15848144]; NCOR1 (IntAct/BioGRID/HPRD) [PMID 11013263, 35831314]; NDN (IntAct/BioGRID) [PMID 32529326]; NEDD1 (BioGRID) [PMID 33961781]; NEDD8 (IntAct) [PMID 18274552]; NEK2 (BioGRID) [PMID 29863498]; NEK4 (IntAct/BioGRID) [PMID 25798074]; NEK9 (BioGRID) [PMID 33961781].
SF3B3 interacts with NHLRC2 (BioGRID) [PMID 31594818]; NIPBL (BioGRID) [PMID 31010829]; NLE1 (BioGRID) [PMID 37689310]; NOL12 (IntAct/HPRD) [PMID 16169070]; NOLC1 (IntAct/HPRD) [PMID 15848144, 24502978]; NONO (HPRD) [PMID 15848144]; NOP2 (HPRD) [PMID 15848144]; NPM1 (HPRD) [PMID 15848144]; NPRL3 (BioGRID) [PMID 33961781]; NR2C2 (BioGRID) [PMID 30463901]; NRG1 (HPRD) [PMID 12234937]; NTRK1 (BioGRID) [PMID 25921289]; NUDCD2 (BioGRID) [PMID 32665550]; NUDCD3 (IntAct/BioGRID) [PMID 25036637]; NUP205 (IntAct) [PMID 24502978]; OBSL1 (BioGRID) [PMID 24711643]; ODAD2 (BioGRID) [PMID 33961781]; OSGEP (IntAct/BioGRID) [PMID 21900206]; PAGE4 (BioGRID) [PMID 32698014]; PAK4 (IntAct) [PMID 29100370]; PARP1 (HPRD) [PMID 15848144]; PASK (BioGRID) [PMID 33961781]; PCBP1 (BioGRID) [PMID 35102251]; PDS5A (BioGRID) [PMID 31010829]; PEX6 (BioGRID) [PMID 33961781].
SF3B3 interacts with PHB1 (BioGRID) [PMID 27025967]; PHF5A (IntAct/BioGRID/HPRD) [PMID 12234937, 22939629, 24981860, 26344197, 27720643, 33509932 and 2 more]; PIAS1 (HPRD) [PMID 15848144]; PIH1D1 (BioGRID) [PMID 28515276]; PINK1 (BioGRID) [PMID 31300519]; PLCD3 (BioGRID) [PMID 33961781]; PLEKHA4 (BioGRID) [PMID 31091453]; PLK1 (IntAct/BioGRID) [PMID 27173435]; PLK4 (IntAct/BioGRID) [PMID 24981860]; PLRG1 (IntAct/BioGRID) [PMID 26344197, 33509932]; PNPLA2 (BioGRID) [PMID 33961781]; POLD1 (BioGRID) [PMID 33961781]; PPARG (BioGRID) [PMID 30699358]; PPIL1 (IntAct/BioGRID) [PMID 22365833]; PPIL2 (IntAct) [PMID 33509932]; PPIP5K1 (BioGRID) [PMID 33961781]; PPP4C (BioGRID) [PMID 35271311]; PPP4R2 (IntAct/BioGRID) [PMID 28330616, 35271311]; PPP4R3A (BioGRID) [PMID 35271311]; PRC1 (BioGRID) [PMID 31586073]; PRIM1 (BioGRID) [PMID 33961781]; PRKDC (HPRD) [PMID 15848144]; PRKN (IntAct/BioGRID) [PMID 32814053, 33305682, 35509820]; PRMT1 (BioGRID) [PMID 34728620]; PRP4K (BioGRID) [PMID 35271311].
SF3B3 interacts with PRPF19 (BioGRID) [PMID 22939629, 26344197]; PRPF3 (BioGRID) [PMID 26344197]; PRPF31 (BioGRID) [PMID 22939629, 26344197]; PRPF4 (BioGRID) [PMID 26344197]; PRPF40A (BioGRID/HPRD) [PMID 16055720]; PRPF6 (BioGRID) [PMID 22939629]; PRPF8 (IntAct/BioGRID/HPRD) [PMID 15848144, 22939629, 26344197, 28515276, 33509932, 35831314]; PRR14L (BioGRID) [PMID 33961781]; PSME3 (BioGRID) [PMID 26344197, 29934401]; PTER (BioGRID) [PMID 33961781]; PUF60 (IntAct/BioGRID) [PMID 23974796, 35831314]; PWP2 (IntAct) [PMID 24502978]; RAB1A (IntAct) [PMID 24502978]; RAD21 (BioGRID) [PMID 31010829, 35831314]; RAD9A (IntAct/BioGRID) [PMID 21900206]; RALY (IntAct) [PMID 24502978]; RALYL (IntAct) [PMID 24502978]; RAPGEF3 (HPRD) [PMID 11500380, 16055720]; RBFOX2 (BioGRID) [PMID 34133714]; RBM17 (BioGRID/HPRD) [PMID 12234937, 35271311, 35831314]; RBM39 (BioGRID) [PMID 28302793, 35271311]; RBM48 (IntAct) [PMID 33509932]; RBM5 (BioGRID) [PMID 35271311]; RBM6 (IntAct/BioGRID) [PMID 21988832]; RBMX (BioGRID) [PMID 22939629].
SF3B3 interacts with RBMX2 (IntAct) [PMID 33509932]; RC3H1 (BioGRID) [PMID 30209976]; RC3H2 (BioGRID) [PMID 30209976]; RCHY1 (BioGRID) [PMID 34091597]; RECQL4 (BioGRID) [PMID 29229926, 33961781]; RIC1 (IntAct) [PMID 24502978]; RIN3 (IntAct/BioGRID) [PMID 32552912]; RIOK1 (BioGRID) [PMID 21081503]; RMC1 (IntAct/BioGRID) [PMID 33144569]; RNF113A (IntAct) [PMID 33509932]; RNF2 (BioGRID) [PMID 24457600]; RNF31 (BioGRID) [PMID 33961781]; RNF8 (BioGRID) [PMID 35831895]; RNPC3 (BioGRID) [PMID 35271311]; RNPS1 (IntAct/BioGRID) [PMID 17353931]; RNU11 (BioGRID) [PMID 15146077]; RNU12 (BioGRID) [PMID 15146077]; RPA1 (BioGRID) [PMID 24332808]; RPA2 (BioGRID) [PMID 24332808]; RPA3 (BioGRID) [PMID 24332808]; RPAP1 (BioGRID) [PMID 33961781]; RPL18A (BioGRID) [PMID 26344197]; RUFY1 (BioGRID) [PMID 36282215]; RUFY2 (IntAct/BioGRID) [PMID 21900206]; RUNX1 (BioGRID) [PMID 28533407].
SF3B3 interacts with RYBP (IntAct) [PMID 34316702]; SART1 (BioGRID) [PMID 22939629, 26344197]; SBF1 (BioGRID) [PMID 33961781]; SCARB2 (IntAct/BioGRID) [PMID 30833792]; SCARNA22 (BioGRID) [PMID 22751105]; SCNM1 (IntAct/BioGRID) [PMID 33509932, 35271311]; SCRIB (BioGRID) [PMID 33961781]; SERBP1 (BioGRID) [PMID 34079125]; SERPINA5 (IntAct) [PMID 24388360]; SF1 (IntAct) [PMID 26420826]; SF3A1 (BioGRID/HPRD) [PMID 11013263, 11500380, 12234937, 16055720, 22939629, 26344197 and 2 more]; SF3A2 (IntAct/BioGRID/HPRD) [PMID 11500380, 12234937, 16055720, 17332742, 22939629, 26344197 and 2 more]; SF3A3 (IntAct/BioGRID) [PMID 22939629, 24981860, 26344197, 30021884, 35271311, 35831314]; SF3B1 (IntAct/BioGRID/HPRD) [PMID 10490618, 12234937, 15848144, 16055720, 21981285, 22939629 and 6 more]; SF3B2 (IntAct/BioGRID) [PMID 10490618, 22939629, 26344197, 33509932, 35271311, 35831314]; SF3B4 (IntAct/BioGRID/HPRD) [PMID 11500380, 12234937, 16055720, 22939629, 26344197, 33509932 and 2 more]; SF3B5 (IntAct/BioGRID/HPRD) [PMID 12234937, 22939629, 24981860, 26344197, 27720643, 33509932 and 2 more]; SF3B6 (IntAct/BioGRID/HPRD) [PMID 12234937, 22939629, 24981860, 26344197, 27720643, 33509932 and 2 more]; SFPQ (BioGRID/HPRD) [PMID 15848144, 22939629]; SGF29 (BioGRID) [PMID 20850016, 35271311]; SKIC8 (BioGRID) [PMID 35271311]; SKP1 (BioGRID) [PMID 23951410]; SKP2 (BioGRID) [PMID 23951410]; SLC25A5 (IntAct) [PMID 24502978]; SLC4A1AP (BioGRID) [PMID 35271311].